Organism: Homo sapiens
Source: miEAA, GO Annotations indirect mature

microRNAs (233):
hsa-miR-520b-3p, hsa-miR-7-1-3p, hsa-miR-324-3p, hsa-miR-302a-3p, hsa-let-7e-5p, hsa-miR-6739-5p, hsa-let-7g-5p, hsa-miR-4481, hsa-miR-6734-5p, hsa-miR-302d-3p, hsa-let-7f-2-3p, hsa-miR-4458, hsa-miR-5196-5p, hsa-miR-3153, hsa-miR-615-3p, hsa-miR-6783-5p, hsa-miR-6824-3p, hsa-miR-3184-5p, hsa-miR-182-5p, hsa-miR-19b-3p, hsa-miR-5693, hsa-miR-4524b-3p, hsa-miR-6831-5p, hsa-miR-16-5p, hsa-miR-1912-3p,
hsa-miR-1276, hsa-miR-4789-3p, hsa-miR-4651, hsa-miR-100-5p, hsa-miR-6513-5p, hsa-miR-20b-5p, hsa-miR-335-5p, hsa-miR-409-3p, hsa-miR-4643, hsa-miR-25-3p, hsa-miR-34a-5p, hsa-miR-3176, hsa-miR-4723-5p, hsa-miR-8085, hsa-miR-34c-5p, hsa-miR-3689c, hsa-miR-548au-3p, hsa-miR-6756-5p, hsa-miR-19a-3p, hsa-miR-545-5p, hsa-miR-30a-3p, hsa-miR-518c-5p, hsa-miR-4632-3p, hsa-miR-330-5p, hsa-miR-6865-5p,
hsa-miR-876-3p, hsa-miR-520d-3p, hsa-miR-520c-3p, hsa-miR-1285-3p, hsa-miR-5010-5p, hsa-miR-202-3p, hsa-miR-6769b-5p, hsa-miR-342-3p, hsa-miR-520e-3p, hsa-miR-1229-3p, hsa-miR-202-5p, hsa-miR-196a-5p, hsa-miR-17-5p, hsa-miR-153-5p, hsa-miR-5589-5p, hsa-miR-411-5p, hsa-miR-6779-5p, hsa-miR-1252-3p, hsa-miR-520h, hsa-miR-3674, hsa-miR-3646, hsa-miR-1295b-5p, hsa-miR-6764-3p, hsa-miR-548x-5p, hsa-miR-374a-5p,
hsa-miR-3689b-3p, hsa-miR-4284, hsa-miR-4726-3p, hsa-let-7f-5p, hsa-let-7c-5p, hsa-miR-1914-3p, hsa-miR-1275, hsa-miR-7111-5p, hsa-miR-30b-3p, hsa-miR-4653-3p, hsa-miR-4786-5p, hsa-miR-1238-5p, hsa-miR-1272, hsa-miR-30a-5p, hsa-miR-548aj-5p, hsa-miR-449a, hsa-miR-4745-5p, hsa-miR-4699-5p, hsa-miR-1468-3p, hsa-miR-106a-5p, hsa-miR-548f-5p, hsa-miR-375-3p, hsa-miR-519d-3p, hsa-miR-337-3p, hsa-miR-7-2-3p,
hsa-miR-512-3p, hsa-miR-616-3p, hsa-miR-8485, hsa-miR-6867-5p, hsa-miR-302b-3p, hsa-miR-4789-5p, hsa-miR-30c-2-3p, hsa-miR-3191-5p, hsa-miR-8069, hsa-miR-302e, hsa-miR-6788-5p, hsa-miR-26b-5p, hsa-miR-921, hsa-miR-6766-5p, hsa-miR-495-3p, hsa-miR-526b-3p, hsa-miR-541-3p, hsa-miR-548aw, hsa-miR-6738-5p, hsa-let-7b-5p, hsa-miR-1185-1-3p, hsa-miR-423-3p, hsa-miR-5194, hsa-miR-1185-2-3p, hsa-miR-218-5p,
hsa-miR-30c-1-3p, hsa-miR-324-5p, hsa-miR-186-3p, hsa-miR-4455, hsa-miR-3130-5p, hsa-miR-7977, hsa-miR-6782-5p, hsa-miR-6733-5p, hsa-miR-3160-3p, hsa-miR-323a-5p, hsa-miR-423-5p, hsa-miR-125a-5p, hsa-miR-10b-5p, hsa-miR-6769a-5p, hsa-miR-608, hsa-miR-489-3p, hsa-miR-4731-5p, hsa-miR-1267, hsa-miR-520g-3p, hsa-miR-4758-5p, hsa-miR-4445-5p, hsa-miR-93-3p, hsa-miR-4525, hsa-miR-6870-5p, hsa-miR-593-3p,
hsa-miR-92a-3p, hsa-let-7d-5p, hsa-miR-3922-3p, hsa-miR-1-3p, hsa-miR-619-5p, hsa-miR-320a-3p, hsa-miR-5688, hsa-miR-1911-3p, hsa-miR-520a-3p, hsa-miR-4668-3p, hsa-miR-4261, hsa-miR-3689a-3p, hsa-miR-93-5p, hsa-miR-372-3p, hsa-miR-6815-5p, hsa-miR-384, hsa-miR-302c-3p, hsa-miR-943, hsa-miR-6731-5p, hsa-miR-3190-5p, hsa-miR-4747-5p, hsa-miR-5698, hsa-miR-381-3p, hsa-miR-374b-5p, hsa-miR-6077,
hsa-miR-373-3p, hsa-miR-452-3p, hsa-miR-3174, hsa-miR-1250-3p, hsa-miR-27b-3p, hsa-miR-326, hsa-miR-484, hsa-miR-140-5p, hsa-miR-548g-5p, hsa-miR-625-5p, hsa-miR-221-3p, hsa-miR-5089-5p, hsa-miR-376a-2-5p, hsa-miR-503-5p, hsa-miR-194-3p, hsa-miR-3913-5p, hsa-miR-3609, hsa-miR-4472, hsa-miR-548q, hsa-miR-3685, hsa-miR-4447, hsa-miR-6753-5p, hsa-miR-3122, hsa-miR-532-3p, hsa-miR-106b-5p,
hsa-miR-654-5p, hsa-miR-3650, hsa-miR-6780a-5p, hsa-let-7a-5p, hsa-miR-7160-5p, hsa-miR-6878-5p, hsa-let-7i-5p, hsa-miR-222-3p, hsa-miR-1273h-5p, hsa-miR-193b-3p, hsa-miR-4665-5p, hsa-miR-4482-5p, hsa-miR-296-3p, hsa-miR-20a-5p, hsa-miR-4500, hsa-miR-548n, hsa-miR-3613-3p, hsa-miR-15b-5p, hsa-miR-548ah-5p, hsa-miR-887-5p, hsa-miR-186-5p, hsa-miR-450a-1-3p, hsa-miR-548c-3p, hsa-miR-361-5p, hsa-miR-4738-5p,
hsa-miR-503-3p, hsa-miR-449b-5p, hsa-miR-98-5p, hsa-miR-345-5p, hsa-miR-10a-5p, hsa-miR-4796-3p, hsa-miR-6506-5p, hsa-miR-3927-3p

microRNA set: U2 snRNA binding (GO:0030620)
